Curated Gene Ontology annotations of one organism
Evidence codes: EXP inferred from experiment

extracellular region (cellular component, GO:0005576)
- P0DL75 (RTX-VII): located in, EXP PMID:25784299

Organism: Macrothele raveni
